chemical compound accumulation: decreased (ergosterol)
Saccharomyces cerevisiae S288C, Saccharomyces Genome Database phenotype annotations

Parent terms: is a chemical compound accumulation: decreased

Genes whose perturbation gives this phenotype (24):
- MGA2 (Mga2p): null, classical genetics, levels of ergosterol reduced relative to wt PMID:32077151
- ECM22 (Ecm22p): null, classical genetics PMID:18675371
- PDR16 (phosphatidylinositol transporter): reduction of function, classical genetics, miconazole (5ng/ml), decreased accumulation of ergosterol, the final product of the sterol biosynthetic pathway, in the p PMID:25066473
- RGI1 (Rgi1p): null, classical genetics PMID:20567505
- UPC2 (Upc2p): null, classical genetics PMID:18675371
- RPN5 (proteasome regulatory particle lid subunit RPN5): null, classical genetics, levels of ergosterol reduced relative to wt PMID:32077151
- MEU1 (S-methyl-5-thioadenosine phosphorylase): null, classical genetics, reduced levels of ergosterol on the null mutant PMID:40375736
- ERG28 (Erg28p): null, classical genetics, levels of the end-product ergosterol are reduced to 42.85% that of the wt control; accumulation of i PMID:29319811; reduction of function, classical genetics, relative levels of ergosterol accumulation reduced to ~ 0.50 that of wt PMID:29319811; reduction of function, classical genetics, relative levels of ergosterol accumulation reduced to ~ 0.33 that of wt PMID:29319811; 4 more
- PDR18 (ATP-binding cassette multidrug transporter PDR18): null, classical genetics, 1.5-fold decreased accumulation detected in plasma membrane PMID:21831043; null, classical genetics, elevated temperature (40°C), reduction in ergosterol content relative to wt when cultivated at both 30 deg C and 40 deg C PMID:32985771
- NCP1 (NADPH--hemoprotein reductase): reduction of function, classical genetics, 50% reduction in ergosterol content relative to wt cells PMID:22271309
- ERG29 (Erg29p): conditional, classical genetics, elevated temperature (37°C), produce up to 40% less ergosterol; levels also reduced at 25 deg C PMID:23892078
- RRI1 (COP9 signalosome catalytic subunit RRI1): null, classical genetics PMID:24164706; null, classical genetics, ergosterol content is slightly reduced relative to wt in S288C; difference is much greater in the W3 PMID:32077151; null, classical genetics, ergosterol content is about half that of wt in W303; difference is much greater than in the S288C ba PMID:32077151; 1 more
- CDC53 (cullin CDC53): reduction of function, classical genetics, levels of ergosterol reduced relative to wt PMID:32077151
- HMG2 (hydroxymethylglutaryl-CoA reductase (NADPH) HMG2): null, classical genetics, significant reduction in the levels of ergosterol in the plasma membrane with a smaller decrease in  PMID:37065823
- HMG1 (hydroxymethylglutaryl-CoA reductase (NADPH) HMG1): overexpression, classical genetics, aerobic conditions, overexpression of the catalytic domain results in decreased synthesis of ergosterol in both aerobic  PMID:9292983; null, classical genetics, significant reduction in the levels of ergosterol in lipid droplets with a smaller decrease in the p PMID:37065823
- CSI1 (Csi1p): null, classical genetics, levels of ergosterol reduced relative to wt PMID:32077151
- RUB1 (NEDD8 family protein RUB1): null, classical genetics, levels of ergosterol reduced relative to wt PMID:32077151
- RRI2 (Rri2p): null, classical genetics, levels of ergosterol reduced relative to wt PMID:32077151
- GCN5 (histone acetyltransferase GCN5): null, classical genetics, significant 50% reduction in ergosterol levels in the null mutant; 95% reduction in ergosterol conte PMID:40725162
- SPT23 (Spt23p): null, classical genetics, levels of ergosterol reduced relative to wt PMID:32077151
- IST2 (Ist2p): null, classical genetics, slight decrease in the cellular levels of ergosterol PMID:41474610
- OSH6 (oxysterol-binding protein OSH6): overexpression, classical genetics PMID:16156791
- CSN9 (Csn9p): null, classical genetics, levels of ergosterol reduced relative to wt PMID:32077151
- PCI8 (Pci8p): null, classical genetics, levels of ergosterol reduced relative to wt PMID:32077151
